Proteolysis proteasome: ubiquitin hydrolase
Caenorhabditis elegans, WormCat

Genes (4):
- ubh-1 (Ubiquitin carboxyl-terminal hydrolase)
- ubh-2 (Ubiquitin carboxyl-terminal hydrolase)
- ubh-3 (Ubiquitin carboxyl-terminal hydrolase)
- ubh-4 (Ubiquitin carboxyl-terminal hydrolase ubh-4)
